STAT transcription factor, DNA-binding
Homo sapiens, Harmonizome dataset InterPro Predicted Protein Domain Annotations

Link: https://www.ebi.ac.uk/interpro/entry/IPR013801
Set type: protein domain
Association: protein-protein domain associations by sequence similarity to domain signatures
Measurement: association by computational motif search

Genes (7):
STAT1 STAT2 STAT3 STAT4 STAT5A STAT5B STAT6
